# MP_ABNORMAL_EYE_DISTANCE_POSITION

Organism: Mus musculus
Source: MSigDB 2026.2.Mm, Mammalian Phenotype Ontology

abnormal placement of the eyes in relation to each other or in relation to other craniofacial structures

Members (81):
Abca5, Acvr2a, Alkal2, Alx4, Amotl2, Arsb, B3glct, Cisd2, Col2a1, Cripto, Crkl, Ctnnb1, Ddr2, Disp1, Dnmt3b, Dst, Dvl3, Dync2h1, Dzip1l, Fat1, Fgf9, Fgfr1, Fgfr2, Fgfr3, Foxf2,
Foxh1, Gcn1, Hectd1, Hesx1, Hnrnph2, Idua, Ift27, Ift57, Inhba, Itgb1, Itgb1bp1, Kras, L1cam, Lhfpl2, Lmna, Lpar1, Ltbp3, Lztr1, Map3k1, Mks1, Mmp14, Mthfr, Nosip, Nrtn, Otx2,
Pcsk6, Pdcd1, Pfas, Pgap1, Pitx2, Pitx3, Prickle1, Ptch1, Ptpn11, Raf1, Ranbp1, Ror2, Rreb1, Sh3pxd2b, Shh, Sirt1, Slc39a13, Snrnp200, Sos1, Sp8, Tbx15, Tcof1, Tet1, Tmem53, Tom1l2,
Tpo, Twsg1, Wdr11, Zeb1, Zfp469, Zic2

Exact source: MP:0001299
